Organism: Sus scrofa
Source: Gene Ontology annotations
Aspect: biological process
Evidence codes: IEA electronic annotation

Genes annotated directly: involved in, IEA (9):
- ANKRD27 (ankyrin repeat domain 27)
- AP3D1 (adaptor related protein complex 3 subunit delta 1)
- CHMP7 (charged multivesicular body protein 7)
- NUP160 (nucleoporin 160)
- SLC30A2 (solute carrier family 30 member 2)
- SLC30A6 (solute carrier family 30 member 6)
- STX5 (syntaxin 5)
- VTI1A
- XPOT (exportin for tRNA)

Further genes annotated to more specific terms (5):
GJA3, GJA8, GJB2, GJB4, GJB6

GO term: intercellular transport
The movement of substances between cells.
Identifier: GO:0010496
Parent terms: is a transport
Child terms with annotated genes: gap junction-mediated intercellular transport (5)
